Organism: Mus musculus
Source: Gene Ontology annotations
Aspect: biological process
Evidence codes: IDA direct assay; IEA electronic annotation; IGI genetic interaction; IMP mutant phenotype

Genes annotated directly (41):
- Adam17 (a disintegrin and metallopeptidase domain 17): involved in, IMP PMID:17371977
- Apc (APC, WNT signaling pathway regulator): acts upstream of or within, IMP (occurs in thymus) PMID:16025118
- B2m (beta-2 microglobulin): acts upstream of or within, IGI with Gata3 PMID:18776904
- Bcl11b (B cell leukemia/lymphoma 11B): acts upstream of or within, IMP (results in acquisition of features of thymocyte) PMID:16670294
- Bcl2 (B cell leukemia/lymphoma 2): acts upstream of or within, IMP (occurs in thymus; results in acquisition of features of T cell) PMID:8170972; IMP PMID:9028316
- Cdk6 (cyclin dependent kinase 6): acts upstream of or within, IMP PMID:21508411
- Ctnnb1 (catenin beta 1): acts upstream of or within, IMP (occurs in thymus) PMID:16025118
- Dnaja3 (DnaJ heat shock protein family (Hsp40) member A3): acts upstream of or within, IMP PMID:15879105
- Fadd (Fas associated via death domain): involved in, IMP PMID:21876153
- Fzd5 (frizzled class receptor 5): acts upstream of or within, IMP PMID:11265645
- Fzd7 (frizzled class receptor 7): acts upstream of or within, IMP PMID:11265645
- Fzd8 (frizzled class receptor 8): acts upstream of or within, IMP PMID:11265645
- Gata3 (GATA binding protein 3): acts upstream of or within, IMP PMID:14670303; IGI with B2m PMID:18776904; IMP PMID:19934022; IMP PMID:8945476
- Gba1 (glucosylceramidase beta 1): acts upstream of or within, IMP (part of thymus development) PMID:22665763
- Gli3 (GLI-Kruppel family member GLI3): acts upstream of or within, IMP (occurs in thymus; results in acquisition of features of double-positive, alpha-beta thymocyte) PMID:15855276 | involved in, IMP PMID:15855276
- Jmjd6 (jumonji domain containing 6): acts upstream of or within, IMP (occurs in thymus; results in acquisition of features of T cell) PMID:14715629
- Lig4 (ligase IV, DNA, ATP-dependent): acts upstream of or within, IMP (results in acquisition of features of DN2 thymocyte) PMID:10911993; IMP (results in acquisition of features of DN2 thymocyte) PMID:9823897
- Mafb (MAF bZIP transcription factor B): acts upstream of or within, IMP (occurs in thymus primordium) PMID:19164599
- Mpzl2 (myelin protein zero-like 2): acts upstream of or within, IMP PMID:19851463
- Mr1 (major histocompatibility complex, class I-related): involved in, IMP PMID:12634786
- Ncaph2 (non-SMC condensin II complex, subunit H2): acts upstream of or within, IMP (occurs in thyroid gland; results in acquisition of features of T cell) PMID:17640884
- Nkap (NFKB activating protein): acts upstream of or within, IMP (occurs in thymus) PMID:20610818
- Prkdc (protein kinase, DNA activated, catalytic polypeptide): acts upstream of or within, IMP (results in acquisition of features of T cell) PMID:9768755
- Psmb11 (proteasome (prosome, macropain) subunit, beta type, 11): acts upstream of or within, IMP PMID:31915251
- Rabl3 (RAB, member RAS oncogene family-like 3): involved in, IMP PMID:32220963
- Rag1 (recombination activating 1): acts upstream of or within, IMP (occurs in thymus) PMID:9215624 | involved in, IMP PMID:1547488
- Rag2 (recombination activating gene 2): acts upstream of or within, IMP (results in acquisition of features of DN2 thymocyte) PMID:9875844 | involved in, IMP PMID:1547488
- Ripk3 (receptor-interacting serine-threonine kinase 3): involved in, IGI with Fadd PMID:21876153
- Rorc (RAR-related orphan receptor gamma): acts upstream of or within, IMP (occurs in thymus; results in acquisition of features of double-positive, alpha-beta thymocyte) PMID:15247480
- Rps6 (ribosomal protein S6): acts upstream of or within, IGI with Trp53 PMID:16357222; IMP PMID:16357222
- Shh (sonic hedgehog signaling molecule): involved in, IMP PMID:19273836
- Stat5a (signal transducer and activator of transcription 5A): acts upstream of or within, IGI with Stat5b (occurs in thymus; results in acquisition of features of T cell) PMID:15294943 | involved in, IEA
- Stat5b (signal transducer and activator of transcription 5B): acts upstream of or within, IGI with Stat5a (occurs in thymus; results in acquisition of features of T cell) PMID:15294943 | involved in, IEA
- Tcf3 (transcription factor 3): acts upstream of or within, IMP (results in acquisition of features of thymocyte) PMID:18958875
- Trp53 (transformation related protein 53): acts upstream of or within, IGI with Rps6 PMID:16357222
- Wnt1 (WNT family member 1): acts upstream of or within, IDA PMID:11265645
- Wnt4 (WNT family member 4): acts upstream of or within, IDA PMID:11265645
- Xrcc4 (X-ray repair complementing 4): acts upstream of or within, IMP (results in acquisition of features of DN2 thymocyte) PMID:9875844
- Zbtb1 (zinc finger and BTB domain containing 1): acts upstream of or within, IMP PMID:22201126
- Zfp36l1 (zinc finger protein 36, C3H type-like 1): involved in, IGI with Zfp36l2 PMID:20622884; IMP PMID:20622884
- Zfp36l2 (zinc finger protein 36, C3H type-like 2): involved in, IGI with Zfp36l1 PMID:20622884; IMP PMID:20622884

Further genes annotated to more specific terms (24):
Itpkb Cd3g Skint1 Zap70 Ccr6 Ccr7 Dock2 Ptprc Atg5 Nfatc3 Cd1d1 Stk11 Mink1 Cd74 Fas Cd28 Cd3e Jag2 H2-DMa Spn Aire Card11 Srf Cd3d

GO term: T cell differentiation in thymus
The process in which a precursor cell type acquires the specialized features of a T cell via a differentiation pathway dependent upon transit through the thymus.
Identifier: GO:0033077
Synonyms: thymic T cell differentiation; thymocyte cell differentiation; thymocyte differentiation
Parent terms: is a T cell differentiation
Child terms with annotated genes: immature T cell proliferation in thymus (1); thymic T cell selection (26); DN2 thymocyte differentiation (1); DN3 thymocyte differentiation (1); DN4 thymocyte differentiation (1)
